Organism: Mus musculus
Source: Mouse Genome Informatics, Mammalian Phenotype annotations of single-gene genotypes

Genes whose perturbation gives this phenotype (4):
- Slc29a3 (solute carrier family 29 (nucleoside transporters), member 3): Slc29a3<em1(IMPC)Mbp>/Slc29a3<em1(IMPC)Mbp>
- Id2 (inhibitor of DNA binding 2): Id2<tm1Yyk>/Id2<tm1Yyk> PMID:10067894
- Tmem248 (transmembrane protein 248): Tmem248<tm1.1(KOMP)Vlcg>/Tmem248<tm1.1(KOMP)Vlcg>
- Dennd5b (DENN domain containing 5B): Dennd5b<em1Smgo>/Dennd5b<em1Smgo> PMID:30837651

Phenotype: distended jejunum
an expansion in the volume of the portion of the small intestine that extends from the duodenum to the ileum
Identifier: MP:0011503
Synonyms: dilated jejunum; jejunal dilation; jejunal distension; jejunum dilation; jejunum distension; mega-jejunum
Parent terms: is a abnormal jejunum morphology; is a dilated small intestine
